Organism: Drosophila melanogaster
Source: FlyBase phenotype annotations (phenotypic class, or the anatomical structure affected)

Genes whose perturbation gives this phenotype (17):
- N (Notch): N<icd.hs> PMID:12756185
- lqf (liquid facets): lqf<AG> PMID:15539484
- lmd (lame duck): lmd<1> (embryonic stage 15) PMID:15955848
- blow (blown fuse): blow<1> PMID:17537424; blow<2> (embryonic stage 15) PMID:15955848
- sing (singles bar): sing<23> PMID:17537424
- Cdk1 (Cyclin-dependent kinase 1): Cdk1<E51Q> (ectopic) PMID:11234018
- numb (numb): numb<S52F> PMID:16139215; numb<1> PMID:12756185; numb<15> PMID:16139215
- byn (brachyenteron): byn<5> PMID:10457009
- mib2 (mind bomb 2): mib2<1> PMID:18216171
- koi (klaroid): koi<84> (embryonic stage 16) PMID:22927463
- klar (klarsicht): klar<Δ1-18> (embryonic stage 16) PMID:22927463
- sns (sticks and stones): sns<XB3> (embryonic stage 15) PMID:15955848; sns<ZF1.4> (embryonic stage 15) PMID:15955848; sns<XH2> (embryonic stage 15) PMID:15955848
- aop (anterior open): aop<1> PMID:11051548
- mbc (myoblast city): mbc<TT261> PMID:17537424; mbc<D11.2> (embryonic stage 15) PMID:15955848
- Mef2 (Myocyte enhancer factor 2): Mef2<22-21> (embryonic stage 15) PMID:15955848
- csw (corkscrew): csw<5> PMID:11729154; csw<lf> (germline clone, maternal effect, precursor) PMID:11014820
- pnt (pointed): pnt<Δ88> PMID:11051548

Further genes annotated to more specific terms (9):
- Egfr (Epidermal growth factor receptor)
- mir-1 (mir-1 stem loop)
- spi (spitz)
- insc (inscuteable)
- htl (heartless)
- rho (rhomboid)
- eve (even skipped)
- vn (vein)
- wg (wingless)

Phenotype: muscle cell of A1-7 dorsal acute muscle 1
Any muscle cell (FBbt:00005074) that is part of some A1-7 dorsal acute muscle 1 (FBbt:00058421).
Identifier: FBbt:00000591
Synonyms: A1-7 DA1 cell; A1-7 dio3 cell; A1-7 DIOM 3 cell; muscle cell of A1-7 dorsal internal oblique 3
Parent terms: is a A1-7 dorsal acute muscle cell; is a muscle cell of dorsal acute muscle 1; part of A1-7 dorsal acute muscle 1
Child terms with annotated genes: muscle cell of abdominal 1 dorsal acute muscle 1 (3); muscle cell of abdominal 2 dorsal acute muscle 1 (10); muscle cell of abdominal 3 dorsal acute muscle 1 (10); muscle cell of abdominal 4 dorsal acute muscle 1 (10); muscle cell of abdominal 5 dorsal acute muscle 1 (10); muscle cell of abdominal 6 dorsal acute muscle 1 (10); muscle cell of abdominal 7 dorsal acute muscle 1 (11)
